# Portal vein cell, Fetal liver

Organism: Mus musculus
Source: CellMarker 2.0
Tissue: Fetal liver
Condition: normal

Marker genes (1):
- Itga3 (integrin alpha 3): experiment (PMID 32690901)

Papers: Comparative analysis of cell lineage differentiation during hepatogenesis in humans and mice at the single-cell transcriptome level. Cell research 2020 (PMID 32690901)
